Organism: Homo sapiens
Source: MSigDB 2026.2.Hs, Reactome pathways

Members (363):
FLNA, KIRREL1, H3C8, H2BC9, ARID1A, TMEM258, ACTA2, H2AC18, H3C6, H2BC21, TWIST2, ACTB, MYC, H2BC8, CLDN11, SNAI1, ZC3H12A, MOV10, OSTC, CLDN6, PRKCSH, PATJ, PCSK6, CLDN9, CTBP2,
PTPN11, PSMD13, NECTIN2, CLDN8, LAMA3, KLF4, CDH1, KRT5, PVR, PSMD14, KIRREL3, CRB3, H2AC4, H2BC15, H3C15, H2AC7, H2BC10, ACTC1, CLDN3, CDH19, AGO1, RB1, HDAC1, ARHGEF6, H2BC26,
ITGA6, HDAC2, HEYL, PTK2, TYROBP, JAK2, FBLIM1, KRT14, SIRPG, PSMB2, PSMA1, CADM2, HOXC8, H2BC5, CD2AP, STT3A, H2AB1, MPHOSPH8, TNRC6A, PSMD2, ADRM1, PSMA3, ANK3, CDH8, PSMC4,
H2BC3, WT1, CTNND1, CLDN22, H2BC6, H2AC14, PSMB5, H3C12, SOX10, CLDN4, PSMA7, MAPK1, ACTG2, SKAP2, TNRC6C, PSMB6, CTSS, SEM1, LAMB3, CDH7, CTSL, STRAP, H2BC11, CDH13, CDH4,
POMT2, NPHS1, GANAB, CBLL1, IL6ST, CD47, POMT1, PSMA6, TCF12, SUZ12, GRB2, CLDN1, PARD3, OST4, DOCK1, AGO4, H3C11, CDH11, H3C1, ZEB1, H2BC13, H4C2, LAMC2, FARP2, PALS1,
EPS15, PKM, ILF3, CDH24, CDH15, PTPN6, PSMB4, CDH18, LIMS1, DNTTIP1, KLF9, PARVA, NFKB1, STAT3, PTK2B, ZBTB33, SIRT1, TESK1, PSMA4, H3C2, PARVB, H2AC6, RPN1, CDH9, SPCS2,
MOGS, CDH12, CLDN15, H4C16, IL6, RACK1, PSMA2, JAK1, CSNK2A1, TFAP2A, ELMO1, CDH2, PIK3CA, CLDN19, VAV2, PIK3R2, H2AC19, H3C4, H2AC8, SEC11A, MYCN, CLDN18, CDH3, SFTPA1, H4C12,
PARD6A, CLDN23, ITGB4, CDH6, TLE1, PRDM8, AGO3, PSMA5, ACTN4, BIRC2, SPTAN1, VCL, H2BC12, FLNC, TGIF2, H2BC7, ACTN1, CDC42, RNF19B, CD151, BHLHE22, UBB, DDOST, CLDN7, H4C5,
KDM1A, MIR10B, CLDN14, AGO2, HACE1, H4C3, CANX, ZMYM2, NECTIN4, SPCS1, PXN, FYB1, H2BC14, SEC11C, PARD6B, FOXJ2, ANG, H3C10, MDM2, PSMC2, RBBP7, NCK1, PSMB1, H2BC4, CADM1,
ADAM19, CTNNB1, PCSK7, NPHS2, H4C11, F11R, RPS27A, CADM3, TYK2, ZEB2, MIR9-1, H4C8, H2AZ2, MAPK3, EZH2, H4C6, PSMB7, ANGPTL4, CASK, H2AJ, SIRPA, RELA, FYN, SIRPB1, H2BC1,
DST, SDK1, DNM2, SNAI2, SPTBN1, CDH17, TRAF7, IL6R, CLDN16, IQGAP1, MIR9-3, TIAM1, SFTPA2, ITGB1, PIK3CB, CLDN20, MCRIP1, CLDN2, FOXP2, H3C7, FURIN, H2AX, CSNK2A3, MIR200C, MTBP,
MAGI2, PLEC, WASL, UBA52, H3C14, CSNK2A2, PIP5K1C, PSMC1, CTBP1, ZNF217, FOXF1, H4C15, CLDN10, RAC1, EED, PSMD12, FOXA2, SDK2, CLDN12, CDH5, CSNK2B, H3-3B, SPCS3, DAD1, RBBP4,
PARD6G, PSMC6, PRKCI, ILK, H3C13, TWIST1, H4C1, AMOT, TNRC6B, H4C9, PSMD3, SFTPD, LIMS2, ARHGAP32, PSMC3, PSMC5, H4C14, ACTG1, RSU1, PIK3R1, UBC, SRC, H4C4, H2AC20, H2BC17,
PSMD1, KMT5A, PSMD7, SP1, ARHGEF4, COL17A1, CTNNA1, KIRREL2, H4C13, H3-3A, JUP, CLDN17, CDH10, MIR9-2, TCF3, XIAP, FOXQ1, PSMD11, H2BC12L, AFDN, PSMB3, ACTN2, SMARCA4, ACTA1, PSMD8,
BANP, RPN2, CTSB, ACTN3, VASP, NCK2, CLDN5, FERMT2, NECTIN3, ADAM33, NECTIN1, PSMD6, H3C3

Set: REACTOME_CELL_CELL_COMMUNICATION
Cell-Cell communication
Exact source: R-HSA-1500931
